early-onset epilepsy 2
Homo sapiens, Alliance of Genome Resources disease annotations

An epilepsy characterized by neonatal to childhood onset of generalized tonic-clonic seizures that has material basis in heterozygous mutation in the SETD1A gene on chromosome 16p11.2.

Identifier: DOID:0070471
Synonyms: early-onset epilepsy-2 with or without developmental delay; EPEDD; EPEO2; EPILEPSY, EARLY-ONSET, WITH OR WITHOUT DEVELOPMENTAL DELAY
Parent terms: is a autosomal dominant disease; is a Developmental Disabilities; is a early-onset epilepsy
Evidence codes: IAGP association of genotype and phenotype

Associated genes (1):
- SETD1A (SET domain containing 1A, histone lysine methyltransferase): implicated, IAGP
